# abnormal plasma membrane sphingolipid content

Organism: Mus musculus
Source: Mouse Genome Informatics, Mammalian Phenotype annotations of single-gene genotypes

altered amounts of the phospholipids found especially in, but not limited to, the cell membrane of nerve tissue that yield sphingosine, choline, a fatty acid, and phosphoric acid upon hydrolysis

Genes whose perturbation gives this phenotype (1):
- Npc1 (NPC intracellular cholesterol transporter 1): Npc1<spm>/Npc1<spm> PMID:6315811

Further genes annotated to more specific terms (1):
fm

Identifier: MP:0009587
Parent terms: is a abnormal plasma membrane morphology
Child terms with annotated genes: increased plasma membrane sphingolipid content (1); sphingomyelinosis (2)
